Chloroquine
Homo sapiens, Harmonizome dataset CTD Gene-Chemical Interactions

An aminoquinoline that is quinoline which is substituted at position 4 by a [5-(diethylamino)pentan-2-yl]amino group at at position 7 by chlorine. It is used for the treatment of malaria, hepatic amoebiasis, lupus erythematosus, light-sensitive skin eruptions, and rheumatoid arthritis. (Chemical Entities of Biological Interest Ontology, CHEBI_3638)

Link: http://ctdbase.org/detail.go?type=chem&acc=D002738
Set type: chemical
Association: gene-chemical associations by manual literature curation
Measurement: association by literature curation

Genes (40):
ERBB2, NOS2, CYP2C8, CDKN1A, HSPA1B, CTSL, ERBB3, MCL1, ATP1A1, GJA1, CYP3A4, TNF, SQSTM1, CTSB, BIRC5, IL6, EGF, GLP1R, IL1B, SCARB1, CTSD, IL2, AQP5, TP53, GSR,
RELA, EGFR, APOE, MAPT, POMC, CASP3, APP, CAT, ATM, CD34, CASP7, SERPINA3, MAP1LC3B, CYP2D6, CLU
